Organism: Homo sapiens
Source: TargetScanHuman 8.0
Method: default predictions from seed matches in 3' UTRs; a lower score predicts stronger repression

Cumulative weighted context++ score -0.4 or lower (11):
TCTN1, HNF4G, GEMIN6, BEX3, CARMIL2, CDC26, CCDC43, DKFZP779J2370, PROKR2, TMEM161B, BMP10

Score from -0.4 to -0.2 (64):
TIPE1, PAX9, SEPTIN7, CAPN5, VPS35, C5orf24, TMEM255A, ZFP69B, ZFAND6, RP11-47I22.3, GPBP1, TAL2, EPHA5, ACOX1, DKFZP434H0512, NKAPD1, AFP, RANBP10, C8orf58, SPATA2, CSK, PCLAF, GPRASP3, ZNF423, CDK8,
NSUN6, SHOC2, NHLH2, TPT1, RELCH, HOOK1, TM9SF3, HRK, AQP2, CLK4, UBE2V2, TGFBR2, BLOC1S5, DLX2, WDR31, SERBP1, ZFP91, PAK2, UPB1, CLDN12, YBX1, DCAF12, BOD1L1, COL9A1, HS3ST3B1,
HLF, IQCH, TMEM91, NAA50, SLC16A7, ZBTB2, LPP, RAB11A, MSL3, DUSP10, CHAF1B, DRC5, NEUROG2, ZFYVE28

Score weaker than -0.2, or not scored (297):
CLYBL, ELAVL2, CDADC1, ZFR, TRPA1, GRIN2A, RC3H1, TNRC6C, CDYL2, SIKE1, MAPRE1, ZC3H4, MTARC1, RER1, GPBP1L1, RNF169, SLC30A4, HDLBP, L3MBTL4, KLHL3, FBXL13, MANEA, SPRED3, TLR4, RBMS2,
IL36RN, PRKCE, BAZ2A, NAA15, ANKFY1, BICRAL, GPCPD1, ANKRD52, TTC9, HMGB1, HNRNPDL, PTP4A1, MICAL2, ERC1, PARD3B, RPS6KA3, RAP2B, NABP1, MREG, BPNT2, RARB, BCL9, SLC24A4, SOX5, MCC,
FZD5, EIF2B3, CAPN6, SV2B, NLGN1, ZNF24, NHS, TCERG1L, GATAD2B, LMBRD2, AJUBA, LNPEP, WIZ, ZEB1, RAD51L3-RFFL, TMEM135, PCNX1, SH3PXD2A, CEBPG, LRRC4C, FNIP2, KRT80, AKT1S1, SP4, GABRA1,
JAK2, BOD1L2, CHRNA7, SELENOI, BCL10, PIP4P2, METAP1, ZNF843, NLK, DIO2, ITCH, MAPRE2, GXYLT2, PLXNA1, NAV3, TMED8, ARL3, OLIG2, GRIN2B, DCUN1D1, SAP30, CDK14, MMP16, HSBP1, RFFL,
GINS2, SEC22C, XIAP, KLHL6, NPR3, CXXC4, XKR4, MEMO1, PTPRT, NCOA1, CADM2, DCLK3, PRDM6, LRP8, PNRC1, SMAD7, SOCS5, TMTC1, UBR1, NEBL, RPF2, BCAT1, FDFT1, CLVS2, ATXN7L3,
ZNF652, HTR2C, GPR160, PRDM16, MAL2, EPC1, FBXO34, MAGI2, PEX13, ABCG8, FAM241A, KDM7A, MYLIP, GOLGA7B, RGS7BP, PARP8, SURF2, CYFIP1, ETF1, RPAP2, IKZF4, MORC3, PHF14, SDAD1, PHAX,
ARHGAP26, CSNK1A1, KDM5A, BMPR1A, MIMS1, LAMC1, SIPA1L3, PPM1H, ZFC3H1, NACC1, ZNF521, DEPDC1, ARID1A, KDM6B, CADM1, STT3A, MLLT3, VANGL2, TTLL7, WT1, SF3B3, ACACB, FRK, CTH, RNF138,
POLR1C, MEF2D, AGO1, ARSB, TIMM44, MSL2, TRIP4, MGA, TEAD1, NEO1, SLC35D1, PPARGC1B, TRAPPC14, CAMK1D, KIF21B, CLMN, USF3, HLTF, PTCHD1, PRKCA, CD6, ZNF638, AP5M1, DST, RIOX2,
BBS12, NIPSNAP3B, FAM204A, MYBBP1A, TAF5L, EVX2, PTEN, CALR, CHRFAM7A, GPR141, RP2, NTNG1, ZNF234, CUX2, FRRS1L, CCNL1, F11R, FZD4, DPY19L1, CORO2A, IL1RAPL1, PLAA, ZNF292, ZBTB7A, ATP8B1,
CD93, FOXD3, SLC31A1, FBXO47, AMD1, PRPF40A, MARCKS, CUL3, RERE, KLF12, BAHD1, CHMP1B, CDH2, PSMD1, STEAP3, TAOK1, CGGBP1, TTC4, ITPR2, MEX3A, TMEM106B, CBL, UBE2D4, DTNA, RSBN1,
NNT, RIMS1, TMEM131, MED13, STX6, NR5A2, TNPO2, TNFRSF11A, CAAP1, ATL3, MSH6, PRPF38B, KDM3A, DCAF17, APPL1, LMOD2, CSMD3, CUL4A, BCL11B, UACA, PXMP4, FBXO33, OLIG3, CSNK2A1, PDCD6IP,
SRR, CELF2, SSX2IP, TBX18, PURB, YLPM1, HTT, RETREG2, KPNA1, SNX24, SMPD3, N4BP2, TTC28, GFRA1, CPEB4, LIN28B, ZNF207, MITF, PNMA2, PDK3, NIPBL, IDE

microRNA family: miR-216a-5p (seed AAUCUCA)
Members: hsa-miR-216a-5p UAAUCUCAGCUGGCAACUGUGA
